Organism: Mus musculus
Source: DIANA-TarBase v9

Targets supported by HITS-CLIP (6):
Kbtbd2, Lin9, Nup107, Spag9, Tbc1d20, Zfp958

microRNA: mmu-miR-5123
